# peripheral nervous system myelin maintenance

Organism: Mus musculus
Source: Gene Ontology annotations
Aspect: biological process
Evidence codes: IBA biological aspect of ancestor; IMP mutant phenotype

The process in which the structure and material content of mature peripheral nervous system myelin is kept in a functional state.

Genes annotated directly (9):
- Akt1 (Akt serine/threonine kinase 1): acts upstream of or within, IMP (occurs in sciatic nerve) PMID:20448149
- Akt2 (Akt serine/threonine kinase 2): acts upstream of or within, IMP (occurs in sciatic nerve) PMID:20448149
- Fa2h (fatty acid 2-hydroxylase): acts upstream of or within, IMP (occurs in sciatic nerve) PMID:18815260
- Ndrg1 (N-myc downstream regulated gene 1): involved in, IMP PMID:15082788
- Pals1 (protein associated with LIN7 1, MAGUK family member): involved in, IMP PMID:20237282
- Plec (plectin): involved in, IMP PMID:23836526
- Prx (periaxin): involved in, IMP PMID:10839370; IBA
- Sh3tc2 (SH3 domain and tetratricopeptide repeats 2): acts upstream of or within, IMP PMID:19805030
- Sod1 (superoxide dismutase 1, soluble): acts upstream of or within, IMP PMID:10433959

Identifier: GO:0032287
Synonyms: myelin maintenance in peripheral nervous system; peripheral nervous system myelin sheath maintenance
Parent terms: is a myelin maintenance; part of myelination in peripheral nervous system
